Organism: Saccharomyces cerevisiae
Source: YeastEnrichr library PPI Hubs BioGRID 2018
Set type: interaction partners of the named gene

Genes (54):
- ARD1 (peptide alpha-N-acetyltransferase complex A subunit ARD1)
- ASC1 (40S ribosomal protein RACK1 ASC1)
- BFR1 (Bfr1p)
- COX20 (Cox20p)
- DHH1 (DExD/H-box ATP-dependent RNA helicase DHH1)
- DSN1 (MIND complex subunit DSN1)
- ECM29 (Ecm29p)
- ENP1 (snoRNA-binding rRNA-processing protein ENP1)
- ESC1 (Esc1p)
- ESS1 (peptidylprolyl isomerase ESS1)
- FAP7 (nucleoside-triphosphatase)
- FIN1 (Fin1p)
- GIS2 (mRNA-binding translational activator GIS2)
- KRI1 (Kri1p)
- LSM1 (Lsm1p)
- LTV1 (ribosome biogenesis protein LTV1)
- MAK21 (RNA-binding ribosome biosynthesis protein MAK21)
- MPP10 (rRNA-processing protein MPP10)
- NAB2 (mRNA-binding protein NAB2)
- NAF1 (RNA-binding snoRNP assembly protein)
- NOC4 (ribosome biosynthesis protein NOC4)
- OM14 (Om14p)
- PAT1 (deadenylation-dependent mRNA-decapping factor PAT1)
- PRP19 (E3 ubiquitin-protein ligase PRP19)
- PRP40 (snoRNA-splicing protein PRP40)
- PSA1 (mannose-1-phosphate guanylyltransferase)
- PUF3 (mRNA-binding protein PUF3)
- PWP2 (snoRNA-binding rRNA-processing protein PWP2)
- RDN18-1 (18S ribosomal RNA)
- RIO2 (protein kinase RIO2)
- RLP7 (Rlp7p)
- RMP1 (Rmp1p)
- RPC82 (DNA-directed RNA polymerase III subunit C82)
- RPL16A (60S ribosomal protein uL13 RPL16A)
- RPN1 (proteasome regulatory particle base subunit RPN1)
- RPN11 (proteasome regulatory particle lid subunit RPN11)
- RPS26B (40S ribosomal protein eS26 RPS26B)
- RPT5 (proteasome regulatory particle base subunit RPT5)
- SBP1 (Sbp1p)
- SCP160 (Scp160p)
- SET2 (histone methyltransferase SET2)
- SLF1 (Slf1p)
- SRO9 (Sro9p)
- SRP54 (RNA-binding signal recognition particle subunit SRP54)
- SSB2 (Hsp70 family ATPase SSB2)
- TMA108 (Tma108p)
- TMA46 (translation machinery-associated protein TMA46)
- TOM1 (E3 ubiquitin-protein ligase TOM1)
- UBC
- ULP2 (SUMO protease ULP2)
- URA7 (CTP synthase URA7)
- URN1 (Urn1p)
- WWM1 (Wwm1p)
- YRA1 (RNA-binding protein YRA1)

Gene list: RPS14A
